# PMC5364060-NIHMS808256-supplement-supp table1.xlsx-ST1c-G2M Pathways Down - Genes-Notch Signaling

Organism: Homo sapiens
Source: Enrichr library Rummagene signatures
Set type: gene sets mined from supplementary tables of open-access papers
Resource: https://rummagene.com/

Labelled down (13):
DTX1, DTX4, FZD1, JAG1, LFNG, MAML2, NOTCH1, NOTCH2, NOTCH3, PSEN2, PSENEN, SAP30, TCF7L2

Study: PMC5364060
